Organism: Homo sapiens
Source: miEAA, NPInter precursor

microRNAs (5):
- hsa-mir-137
- hsa-mir-320a
- hsa-mir-29c
- hsa-mir-6838
- hsa-mir-194-2

microRNA set: RPL30
